Set: hsa-miR-548d-5p
Species: Homo sapiens
Database: Harmonizome dataset TargetScan Predicted Conserved microRNA Targets
Link: http://www.targetscan.org/cgi-bin/targetscan/vert_70/targetscan.cgi?mirg=hsa-miR-548d-5p
Set type: microRNA
Association: target gene-microRNA associations predicted using conserved miRNA seed sequences
Measurement: association by computational motif search

Genes (664):
U2AF2, WDR47, RALA, ARHGAP42, NTF3, DBI, ZDHHC20, NR3C2, SETD2, ANKH, NOTUM, SDF4, LACTB2, HECA, MAB21L2, ME1, UQCRB, SRI, BTG2, CLIP4, CECR2, BEND7, MOSPD1, NFAT5, LEF1,
UBE2A, LRRC4B, PRRC1, GPR155, CCDC117, NCOA5, EPHA3, IGSF11, SON, ADGRB3, PPARG, TOLLIP, OAZ1, NFKB1, STYX, RETREG1, ARID2, POPDC1, TOR1AIP1, BTC, HMGN2, MAPK6, ATXN2, ACTN4, MAST3,
TMEM135, LRRTM3, ACSL6, ANKRD10, MIER1, FOXA1, RAB1A, CSNK1E, RPS6KA6, CELF1, CCNB1, TLK2, RHOT1, BCL2L2, DDIT4, MIDEAS, CCNT2, TCF12, METAP1, ANAPC1, TCEAL8, SH3BGRL, BTG3, NRXN1, TAF4,
PIGX, KLF15, GCC2, RALGPS1, C6orf89, SPOCK3, ACAP2, TMF1, FCGR2B, TUT7, NIPA2, PREX1, LARP4, RHOBTB1, MAML1, CHD9, SPTBN1, RESF1, ATXN2L, CBX3, SLC6A14, ZNF654, UBE4A, DLGAP2, HTR4,
MMUT, MECP2, LHX2, MKRN2, NAA15, TCAF1, LRP1B, RGPD4, KLHL36, GRB10, FZD7, CNIH1, CEP120, MYCN, MRPS23, POLR2H, PIAS3, SMCHD1, RGPD8, PITX2, FAM114A1, GNPTAB, PIAS1, C8orf34, RRAGD,
PARP8, MKLN1, LMX1A, ARMCX3, FAM135A, ZNF608, FAM193B, PRKCI, PAIP2B, ZBTB11, GNA13, FLRT3, CCNA2, ILF3, SOX18, TXLNG, SPAG9, LRIG1, PPP1R27, MBNL2, SOX5, ANP32B, IRS1, SEC61A2, PTPRG,
THSD7A, KLF9, AHSA2P, ASCL1, BAZ2B, FLT1, SEMA3C, PPP1R2, TTC13, SRSF3, CAV1, UGDH, PRPF40A, PXDN, CNR1, ADK, NAV3, SREK1, ATXN7, ABHD2, MEIS2, ADARB1, TOMM20, SLC24A3, NEGR1,
HMBOX1, HIVEP2, CAMSAP2, ASXL2, FAM133A, OSBPL2, LYSMD4, CDH17, S1PR1, ELL2, XPNPEP3, ZDHHC21, CYP3A4, FLYWCH2, SAMTOR, PIGW, EP300, CDC42BPB, RGS7BP, RIMS1, ZCCHC10, ZNF395, DSTN, MAGT1, DMC1,
ETF1, IVNS1ABP, DIS3, TRPC1, CHTOP, U2SURP, ADAMTS17, NEDD4L, TXNDC15, KHSRP, SLC30A5, ZCCHC8, TCF24, JAZF1, BOD1L1, TRA2B, TOP2A, CCP110, SECISBP2L, IGSF3, SFMBT2, MTF1, GABPA, BMI1, ELOA,
COMMD3-BMI1, JARID2, SESTD1, DLG5, TNKS2, KRIT1, WASF2, PROM1, ZFTA, PPP5C, CRACD, MAFB, PAPOLG, RMND5A, ARL6IP6, PRDM1, TMED7, PRKAA1, GTF2E2, REV3L, GPD2, ZNF503, MATR3, CEP350, YME1L1,
BRD1, SH2D1A, OSR1, MCC, NUDT21, INTS6, PLEKHA8, VPS26A, HOXB8, KITLG, PROSER1, CEP19, ADAMTS9, NLK, DOCK2, TIFAB, EGR1, SERINC5, RYR3, SLC1A3, TTC39C, TFAP2A, DUSP7, RASSF8, BRD3,
ZFYVE26, UBQLN2, PPP3R1, LRP2, HOXB3, IL7, CHD5, RAB2A, MBNL1, TM9SF3, ZCCHC14, PRNP, FMNL2, GRIP1, LY75, CISD2, RGMB, TIMM17A, BRWD1, FGF5, CD81, PPP4R4, INSM1, SUPT7L, EEA1,
ACSL3, HLTF, RAB6B, UBE2K, DVL3, NEFM, NOL4, PGCKA1, LSAMP, SMOC2, SOX14, PRKAG2, MAPRE1, PDCD6, FAXC, DIP2B, KCMF1, ADAMTS1, CACNA2D3, MEX3D, CDS1, IPO11, PLPP5, FAM13B, CLEC4D,
CPSF6, VDR, HYCC1, ZC3H6, TADA1, CCNG2, RHOBTB3, SEL1L3, IL11, PEX3, PSMG1, IPMK, SIX4, PTGFRN, TMEM255A, GLYATL3, CDIN1, CLCA2, FLVCR2, UBE2D2, NOVA1, STAT3, HNRNPDL, N4BP2, C6orf120,
METTL8, RIC1, PEX11B, FZD3, TMX3, CELF5, CHURC1, RFC5, DDX5, SP3, FAT4, TNS1, SERBP1, KCNJ3, AUTS2, LRRC56, MBLAC2, CNTLN, MPRIP, SLC7A8, SMAD1, EPDR1, RAB11A, PPHLN1, ZSWIM6,
NFYB, ANGEL2, CTDSPL2, OTUD6B, RAI14, BCL2L13, RHOQ, TNFRSF19, KAT6A, CSNK1D, PRELID3B, FOXG1, REEP5, MATN1, ZIC1, HDAC4, USP25, GATAD1, LRRC8D, ARHGEF3, NDC1, ZFPM2, TNRC6C, PPM1L, CDK6,
CAB39, ATG13, SERTAD4, KLHDC10, ARCN1, FAM76B, MGAT4B, NAP1L1, CCDC89, ATAD2, GK, MKX, BTF3L4, RPGRIP1L, OSBPL11, MBD2, NOTCH2, XIAP, GAS7, ZNF200, BAX, PLCXD3, MAML3, RAB7A, NACC2,
CLCN5, IGF2BP3, CADM1, ZBTB44, HEATR1, ZEB2, PHTF2, MAP2K4, LCP1, CCNY, SPCS2, KCNG3, STT3A, TAOK3, NUP50, ZMIZ1, CTCFL, TMCC3, DIAPH2, SIK1, SIPA1L2, BICRAL, DCUN1D3, PCLO, CELF3,
PKD2, PAXBP1, ETV1, GSE1, ANAPC16, ALS2, GJC1, GULP1, MTPN, ZNF148, ZFR, DLG3, TFDP2, FLRT2, PPP2R5E, KDM5A, MTMR6, TBC1D12, SELENOT, PLAT, MIMS1, ZNF322, FIGN, PPARGC1B, OTX2,
ENPEP, GOLGA3, RFXAP, IRF1, HNRNPA2B1, ACVR2A, C9orf40, EIF4H, PTP4A1, PPP2CA, STX7, MTDH, KMT2C, EIF2S2, PDE4D, CRPPA, WIPF1, HNRNPA3, ANKIB1, SCN1A, YIPF5, EXOC5, CAPN7, BLOC1S2, SOX11,
ANKRD17, RIC8B, NHLH2, KLF3, KCNQ5, LIMS1, MYO10, CD274, DPH6, THRAP3, PHF21A, DOT1L, TGFB2, HOMER1, CREBZF, ZFHX3, SLC31A1, CUX1, CLCN4, PRDM10, DUSP9, SCD5, IKZF1, KPNA4, ZFAND5,
C4orf46, L3MBTL4, BCLAF3, C2CD2, TRAK2, TMTC1, ZNF518B, TRAM2, IPO5, CD44, PTCD3, FRS2, SLC7A11, STAG2, BCL9, ARHGAP26, ONECUT2, SYNCRIP, MAST4, TENM1, PTCH1, ANKRD22, G6PC1, INTS2, ALG9,
MIER3, MTCL2, GNAI3, TSHZ2, SCN3A, TNKS, SHISA2, DSC3, FRMPD4, KCNN3, PHLDA1, CHD7, USP46, PHIP, BRWD3, ATP6V0A2, LPP, FBXO32, DCTN5, ELAVL1, PTPRJ, LPIN1, MAP4K4, GOPC, SRCIN1,
RAB8B, SETD1B, ZMYND11, RSBN1, SLC25A30, TNRC6B, TOR1AIP2, ARHGEF6, GDNF, MYT1L, ZBTB39, FAM53B, MTPAP, CSNK1G1, DYNC1LI2, PBX2, IKZF2, ZBTB34, UBASH3B, ITIH5, SLC5A3, SLC23A2, SYT4, PARM1, PCGF3,
ATXN7L1, CACUL1, FAM168B, GPCPD1, MTMR3, TNPO1, ULK2, ZBTB21, MCTP2, MYO5A, GATAD2B, MAFG, DCUN1D5, NCOA1, HBEGF, RUNX1T1, MAF, ING5, DENND1B, MGAT4A, QKI, IL6ST, FNDC3B, E2F3, ABCA5,
VAPA, BCL11B, AP1S3, LIFR, CPLX2, ACVR2B, THRB, C11orf87, SREK1IP1, CAPRIN1, TCF4, DOCK3, KPNA1, ZNF831, DCP1A, IGF1, NUS1, CCDC71L, DNAJC3, RORA, PRTG, TEAD1, CCDC50, PURB, KLHL3,
SMAD4, STRN, DDHD1, PCNX1, ARK2N, GLIPR1, LCOR, USP37, HS2ST1, PDE5A, SHANK2, C1orf21, MED1, NFIA
